nephron
Danio rerio, Alliance of Genome Resources curated wild-type expression

Functional unit of the kidney that filters waste.

Identifier: ZFA:0005282
Parent terms: is a anatomical cluster; part of kidney
Child terms with annotated genes: renal tubule (25); renal corpuscle (8); developing mesonephric nephron (6); mesonephric nephron (3)
Aspect: zebrafish anatomy

Genes expressed here (3):
- abcb4 (ATP binding cassette subfamily B member 4): (Adult, RNA in situ) PMID:34921178
- abcb5 (ATP binding cassette subfamily B member 5): (Adult, RNA in situ) PMID:34921178
- nphs1 (NPHS1 adhesion molecule, nephrin): (Larval:Days 7-13, RNA in situ) PMID:25677367

Further genes annotated to more specific terms (33):
akr1a1b, bdnf, bglap, cav1, cdh17, clcnk, cubn, eef1a1l1, etv4, f11r.1, fgf8a, foxj1a, gla, irx1a, irx1b, mafba, ngfb, nphs2, ntf3, ntrk1, ntrk3a, pax2a, pglyrp2, pglyrp5, pglyrp6,
rhcgb, slc12a1, slc12a3, slc13a1, slc20a1a, trpm7, vegfaa, wt1a
